negative regulation of cellular senescence
Homo sapiens, Harmonizome dataset GO Biological Process Annotations

Any process that stops, prevents or reduces the frequency, rate or extent of cellular senescence. (Gene Ontology, GO_2000773)

Link: http://amigo.geneontology.org/amigo/term/GO:2000773
Set type: biological process
Association: gene-biological process associations from curated gene annotations
Measurement: association by literature curation

Genes (9):
ABL1, BCL2L12, BCL6, CDK6, SIRT1, TERF2, TERT, TWIST1, ZKSCAN3
